Organism: Homo sapiens
Source: Harmonizome dataset ENCODE Transcription Factor Targets (part 1 of 3)
Set type: transcription factor
Association: target gene-transcription factor associations by binding of transcription factor near transcription start site of gene
Measurement: transcription factor DNA-binding by ChIP-seq

Genes (8924):
AAAS AACS AAGAB AAK1 AAMDC AAMP AARS1 AARS2 AASDHPPT AATF ABCA1 ABCA11P ABCA12 ABCA15P ABCA2 ABCA5 ABCA7 ABCB10 ABCB6 ABCB8 ABCB9 ABCC12 ABCC2 ABCC4 ABCC6P1
ABCD1 ABCD4 ABCF3 ABHD10 ABHD12 ABHD15 ABHD17B ABHD18 ABHD2 ABHD4 ABHD5 ABHD8 ABI1 ABITRAM ABL2 ABLIM1 ABT1 ABTB2 ACAA1 ACAA2 ACACA ACAD10 ACADM ACADS ACADSB
ACADVL ACAP2 ACAP3 ACAT1 ACBD3 ACBD5 ACBD6 ACBD7 ACCS ACER2 ACER3 ACKR3 ACLY ACO2 ACOT1 ACOT11 ACOT13 ACOT7 ACOT8 ACOX1 ACOX3 ACP3 ACSF2 ACSL3 ACSS2
ACTA2 ACTB ACTBL2 ACTG1 ACTL6A ACTMAP ACTN1 ACTN3 ACTN4 ACTR1A ACTR1B ACTR2 ACTR3 ACTR3B ACTRT3 ACVR1 ACVR2A ACY1 ACY3 ACYP1 ACYP2 ADAD2 ADAM17 ADAM19 ADAM8
ADAM9 ADAMTS1 ADAMTS10 ADAMTS12 ADAMTS14 ADAMTS17 ADAMTS3 ADAMTS4 ADAMTS6 ADAMTS9 ADAMTS9-AS2 ADAMTSL1 ADARB1 ADARB2 ADARB2-AS1 ADAT1 ADAT2 ADAT3 ADCK5 ADCY3 ADCY5 ADCY6 ADCYAP1 ADD1 ADGRA2
ADGRA3 ADGRF3 ADGRF4 ADGRG5 ADGRG6 ADGRL2 ADI1 ADISSP ADK ADM ADM5 ADNP ADNP2 ADO ADORA2A ADORA2B ADORA3 ADPGK ADPRM ADPRS ADRM1 ADSL ADSS1 ADSS2 AEBP2
AEN AFAP1 AFDN AFDN-DT AFF4 AFG2B AFG3L1P AFG3L2 AFMID AFTPH AGA AGAP3 AGBL2 AGBL5 AGER AGFG2 AGGF1 AGK AGO1 AGO2 AGO3 AGO4 AGPAT1 AGPAT3 AGPAT4
AGPAT4-IT1 AGPS AGRN AGTPBP1 AGXT2 AHCYL2 AHDC1 AHNAK AHSA2P AICDA AIDA AIFM1 AIG1 AIM2 AIMP1 AIMP2 AIP AIRIM AJM1 AJUBA AK2 AK7 AKAP1 AKAP10 AKAP11
AKAP13 AKAP17A AKAP5 AKAP8 AKAP8L AKIRIN2 AKR1B1 AKR1B15 AKR1E2 AKT1S1 AKT3 AKTIP ALCAM ALDH16A1 ALDH18A1 ALDH1A1 ALDH3A1 ALDH3A2 ALDH3B1 ALDH4A1 ALDH6A1 ALDH7A1 ALDH9A1 ALDOA ALG10
ALG10B ALG11 ALG12 ALG2 ALG3 ALG5 ALG8 ALG9 ALKBH2 ALKBH4 ALKBH5 ALKBH6 ALKBH7 ALKBH8 ALMS1 ALOXE3 ALS2 ALYREF AMACR AMD1 AMDHD1 AMDHD2 AMER1 AMH AMIGO2
AMIGO3 AMMECR1L AMN1 AMOT AMOTL1 AMOTL2 AMPD2 AMZ1 AMZ2 AMZ2P1 ANAPC1 ANAPC11 ANAPC13 ANAPC15 ANAPC16 ANAPC2 ANAPC4 ANAPC5 ANG ANGEL1 ANGEL2 ANGPT2 ANGPTL4 ANGPTL5 ANK2
ANKH ANKHD1 ANKHD1-EIF4EBP3 ANKLE2 ANKMY1 ANKMY2 ANKRD1 ANKRD10 ANKRD11 ANKRD12 ANKRD13A ANKRD13B ANKRD13D ANKRD16 ANKRD17 ANKRD18A ANKRD18B ANKRD20A1 ANKRD20A2P ANKRD20A3P ANKRD20A4P ANKRD20A5P ANKRD20A8P ANKRD24 ANKRD27
ANKRD28 ANKRD30BP2 ANKRD34A ANKRD36 ANKRD36B ANKRD37 ANKRD39 ANKRD40 ANKRD46 ANKRD50 ANKRD53 ANKRD54 ANKS3 ANKZF1 ANLN ANO10 ANO6 ANO8 ANOS1 ANP32A ANP32B ANP32E ANTKMT ANTXR1 ANTXR2
ANXA1 ANXA2 ANXA4 ANXA7 AP1AR AP1G1 AP1G2 AP1M1 AP1S2 AP1S3 AP2A1 AP2B1 AP2M1 AP3D1 AP3M1 AP3M2 AP3S1 AP3S2 AP4B1 AP4E1 AP4M1 AP4S1 AP5M1 AP5S1 AP5Z1
APBA1 APBB2 APBB3 APEH APEX1 APH1B API5 APIP APLF APLP2 APOA5 APOBEC3D APOBEC3F APOBEC3G APOBEC3H APOC2 APOC4 APOC4-APOC2 APOE APOL6 APOLD1 APOM APOOL APP APPBP2
APPL1 APPL2 APRT APTX AQP1 AQP11 AQP3 AQP5 AQP7P1 AQP7P3 AQR ARAF ARB2A ARF1 ARF3 ARF6 ARFGAP2 ARFGAP3 ARFIP2 ARFRP1 ARHGAP1 ARHGAP12 ARHGAP15 ARHGAP17 ARHGAP18
ARHGAP19 ARHGAP19-SLIT1 ARHGAP21 ARHGAP23 ARHGAP26 ARHGAP29 ARHGAP30 ARHGAP31 ARHGAP33 ARHGAP4 ARHGAP6 ARHGDIA ARHGDIB ARHGDIG ARHGEF1 ARHGEF10 ARHGEF12 ARHGEF17 ARHGEF18 ARHGEF35 ARHGEF5 ARHGEF6 ARID1A ARID1B ARID2
ARID3A ARID3B ARID4A ARID4B ARID5A ARID5B ARIH1 ARIH2 ARIH2OS ARK2N ARL1 ARL14EP ARL15 ARL16 ARL17A ARL2 ARL2-SNX15 ARL2BP ARL3 ARL4A ARL5B ARL5C ARL6IP1 ARL6IP4 ARL6IP5
ARL6IP6 ARL8A ARL8B ARMC1 ARMC5 ARMC6 ARMC7 ARMC8 ARMCX1 ARMCX2 ARMCX5 ARMCX5-GPRASP2 ARMH1 ARMH3 ARNT ARPC1B ARPC2 ARPC3 ARPC4 ARPC4-TTLL3 ARPC5 ARPC5L ARPP19 ARRDC1-AS1 ARRDC2
ARRDC3 ARRDC4 ARSB ARSD ARSG ARSJ ARSK ART4 ARV1 ARVCF ASAP1 ASB13 ASB16-AS1 ASB5 ASB6 ASB7 ASCC1 ASCC3 ASF1A ASF1B ASH1L ASH2L ASIC1 ASIC3 ASPH
ASPHD1 ASPHD2 ASPM ASPN ASPNAT ASPSCR1 ASTL ASXL1 ASXL2 ATAD2 ATAD2B ATAD3A ATAD5 ATE1 ATF1 ATF2 ATF4 ATF5 ATF6 ATF6B ATF7 ATG101 ATG12 ATG14 ATG16L1
ATG16L2 ATG2A ATG2B ATG3 ATG4A ATG4B ATG4C ATG9A ATIC ATL2 ATL3 ATM ATN1 ATOSB ATP10D ATP13A1 ATP1A1 ATP1A3 ATP1B1 ATP1B3 ATP2A2 ATP2B4 ATP4A ATP5F1B ATP5F1C
ATP5F1D ATP5F1E ATP5IF1 ATP5MC1 ATP5MJ ATP5MK ATP5PD ATP6AP1 ATP6AP2 ATP6V0A1 ATP6V0A2 ATP6V0B ATP6V0C ATP6V0D1 ATP6V0E1 ATP6V0E2 ATP6V1D ATP6V1G1 ATP6V1G2 ATP6V1H ATP7A ATP7B ATP8B3 ATPAF2 ATR
ATRAID ATRIP ATRN ATXN1 ATXN10 ATXN1L ATXN2 ATXN2L ATXN3 ATXN7L1 ATXN7L2 ATXN7L3 ATXN7L3B AUP1 AURKA AURKAIP1 AURKB AUTS2 AVEN AVL9 AVPI1 AVPR2 AXIN2 AZI2 AZIN1
B2M B3GALNT2 B3GALT4 B3GAT3 B3GNT9 B4GALT1 B4GALT2 B4GALT7 B9D1 B9D2 BABAM1 BABAM2 BACC1 BACE1 BAD BAG2 BAG3 BAHCC1 BAHD1 BAIAP2 BAMBI BANF1 BAP1 BARD1 BARHL2
BASP1 BASP1-AS1 BATF3 BAX BAZ1A BAZ1B BAZ2A BAZ2B BBC3 BBIP1 BBLN BBS1 BBS10 BBS12 BBX BCAP29 BCAP31 BCAR3 BCAS3 BCAS4 BCAT1 BCAT2 BCCIP BCDIN3D BCL10
BCL2A1 BCL2L1 BCL2L11 BCL2L12 BCL2L2 BCL2L2-PABPN1 BCL3 BCL6 BCL6B BCL7C BCL9 BCL9L BCLAF1 BCR BCRP2 BCRP3 BCS1L BDKRB1 BDKRB2 BDNF-AS BEND4 BEND6 BEND7 BET1L BEX1
BEX3 BFAR BFSP1 BFSP2 BHLHE22 BHLHE40 BHLHE41 BICC1 BICD1 BICD2 BICDL3P BICRA BIRC2 BIRC3 BIRC5 BIRC6 BIVM-ERCC5 BKGD BLK BLNK BLOC1S1 BLOC1S1-RDH5 BLOC1S3 BLOC1S5 BLOC1S5-TXNDC5
BLTP3B BLVRB BLZF1 BMAL1 BMF BMI1 BMP2K BMP6 BMPER BMPR2 BMS1 BMS1P1 BMS1P4 BNC1 BNC2 BNIP1 BNIP3L BOD1L1 BOLA2 BOLA2B BOLA3 BOLA3-DT BOLL BORA BORCS5
BORCS6 BORCS7 BORCS7-ASMT BORCS8 BORCS8-MEF2B BPGM BPNT1 BPTF BRAP BRD1 BRD10 BRD3 BRD3OS BRD7P3 BRF1 BRF2 BRI3 BRI3BP BRICD5 BRIP1 BRIX1 BRME1 BRMS1L BROX BRPF3
BRWD1 BRWD1-AS1 BRWD3 BSCL2 BSDC1 BSG BST2 BTAF1 BTBD1 BTBD10 BTBD19 BTD BTF3L4 BTG1 BTG2 BTN2A1 BTN2A2 BTN2A3P BUB3 BUD13 BUD23 BYSL BZW1 BZW2 C10orf62
C10orf67 C10orf88 C11orf16 C11orf24 C11ORF48 C11orf68 C11orf91 C12orf42 C12orf57 C12orf60 C12orf75 C15orf40 C15orf62 C16orf46 C16orf86 C17orf100 C17orf58 C17orf67 C17orf75 C18ORF21 C18orf32 C18orf54 C19orf25 C19orf33 C19orf44
C19orf47 C19orf48P C19orf53 C19orf73 C1orf122 C1orf174 C1orf21 C1orf35 C1orf50 C1orf53 C1orf56 C1QBP C1QTNF6 C20orf141 C20orf144 C20orf204 C21orf58 C21orf91 C21orf91-OT1 C22orf39 C2CD2 C2CD2L C2CD5 C2orf78 C3orf18
C3orf38 C3orf52 C3orf62 C4orf33 C4orf46 C5orf22 C5orf24 C5orf34 C6orf120 C6orf52 C6orf89 C8G C8orf33 C8orf58 C8orf76 C8orf82 C9orf163 C9orf40 C9orf43 C9orf72 C9orf78 C9orf85 CA12 CA5B CAAP1
CAB39 CAB39L CABYR CACFD1 CACHD1 CACNA1G CACNA2D1 CACNB1 CACNB3 CACNG1 CACNG6 CACUL1 CACYBP CAD CADM2 CAGE1 CAHM CALCOCO1 CALD1 CALM1 CALM2 CALM3 CALN1 CALR CALR3
CALU CALY CAMK2D CAMKK1 CAMKMT CAMLG CAMSAP2 CAMSAP3 CAMTA1 CAMTA2 CAND1 CANX CAP1 CAP2 CAPN10 CAPN14 CAPN2 CAPN7 CAPNS1 CAPRIN1 CAPRIN2 CAPS2 CAPSL CAPZA1 CAPZA2
CARD19 CARHSP1 CARINH CARNMT1 CARS1 CARS2 CASC3 CASKIN2 CASP2 CASP3 CASP6 CASP9 CASS4 CAST CASTOR1 CASTOR2 CASTOR3P CASZ1 CAT CATIP CATSPER2 CATSPER2P1 CATSPERG CAV1 CAVIN1
CAVIN2 CAVIN3 CBFA2T2 CBFA2T3 CBFB CBLB CBLL1 CBR3 CBX1 CBX2 CBX3 CBX4 CBX5 CBX6 CBX7 CBX8 CC2D1A CC2D1B CCAR1 CCAR2 CCDC102A CCDC106 CCDC107 CCDC12 CCDC121
CCDC124 CCDC127 CCDC13 CCDC137 CCDC138 CCDC144A CCDC144BP CCDC144CP CCDC144NL CCDC146 CCDC148 CCDC15 CCDC152 CCDC157 CCDC159 CCDC166 CCDC171 CCDC183 CCDC184 CCDC186 CCDC197 CCDC198 CCDC24 CCDC28A CCDC28B
CCDC34 CCDC38 CCDC40 CCDC47 CCDC51 CCDC57 CCDC59 CCDC61 CCDC63 CCDC71L CCDC74A CCDC74B CCDC77 CCDC78 CCDC8 CCDC80 CCDC82 CCDC85A CCDC85B CCDC85C CCDC86 CCDC88A CCDC88C CCDC89 CCDC9
CCDC90B CCDC97 CCDC9B CCL2 CCL24 CCL25 CCL26 CCL3 CCL3L1 CCL3L3 CCL4 CCL4L1 CCL4L2 CCL7 CCM2 CCN1 CCN2 CCN5 CCNA2 CCNB2 CCNC CCND1 CCND2 CCND3 CCNDBP1
CCNE2 CCNG1 CCNG2 CCNH CCNI CCNJ CCNJL CCNK CCNL1 CCNL2 CCNT2 CCNYL1 CCPG1 CCR10 CCR3 CCR5 CCR7 CCSAP CCSER2 CCT2 CCT3 CCT4 CCT6A CCT6A2P CCT6A3P
CCT7 CCZ1 CCZ1B CD101 CD109 CD151 CD164 CD177 CD22 CD274 CD2BP2 CD300A CD300C CD300LB CD320 CD5 CD55 CD59 CD63 CD68 CD70 CD72 CD74 CD79A CD79B
CD82 CD8A CD99P1 CDC14A CDC14B CDC16 CDC20 CDC23 CDC25A CDC25B CDC25C CDC26 CDC37L1 CDC40 CDC42 CDC42BPB CDC42BPG CDC42EP1 CDC42EP2 CDC42EP3 CDC42EP4 CDC42SE1 CDC45 CDC50B CDC73
CDCA2 CDCA3 CDCA4 CDCA5 CDCA7 CDCA7L CDCA8 CDH15 CDH17 CDH18 CDH2 CDH24 CDH5 CDHR1 CDK10 CDK11A CDK11B CDK13 CDK14 CDK16 CDK17 CDK19 CDK20 CDK2AP2 CDK4
CDK5 CDK5R1 CDK5R2 CDK5RAP3 CDK6 CDK7 CDK9 CDKL5 CDKN1B CDKN1C CDKN2AIP CDKN2B CDKN2C CDKN2D CDKN3 CDNF CDON CDR2 CDRT15P3 CDS2 CDT1 CDV3 CEBPA CEBPB CEBPG
CECR7 CELF1 CELF6 CELSR2 CELSR3 CEMIP2 CEMP1 CENATAC CEND1 CENPA CENPBD1P CENPC CENPF CENPL CENPM CENPN CENPP CENPT CENPU CENPV CEP120 CEP126 CEP131 CEP135 CEP152
CEP164 CEP170 CEP19 CEP192 CEP20 CEP290 CEP295 CEP350 CEP41 CEP44 CEP55 CEP57 CEP63 CEP68 CEP70 CEP72 CEP78 CEP85L CEP89 CEP95 CEPT1 CERS2 CERS4 CERS5 CERS6
CERT1 CES1 CETN3 CETN4P CFAP184 CFAP20 CFAP210 CFAP221 CFAP251 CFAP263 CFAP298 CFAP299 CFAP36 CFAP410 CFAP418 CFAP52 CFAP57 CFAP70 CFAP95 CFL1 CFL2 CFLAR-AS1 CFP CGA CGAS
CGB1 CGB2 CGB3 CGB5 CGB8 CGGBP1 CGREF1 CGRRF1 CHAC1 CHAC2 CHAF1A CHCHD2 CHCHD3 CHCHD5 CHCHD7 CHD1L CHD2 CHD3 CHD4 CHD6 CHD7 CHD8 CHEK1 CHEK2 CHERP
CHFR CHI3L1 CHI3L2 CHIC1 CHIC2 CHKA CHLSN CHMP1B CHMP2A CHMP3 CHMP4A CHMP6 CHP1 CHPF CHPF2 CHRAC1 CHRNA6 CHRNA9 CHST11 CHST12 CHST2 CHST7 CHSY1 CHTF18 CHTF8
CHTOP CIAO1 CIAO2A CIAO3 CIB1 CIC CIDECP1 CIITA CILP2 CIMAP1B CIMAP3 CIMIP2C CIMIP5 CINP CIP2A CIPC CIRBP CIRBP-AS1 CIRSR CISD1 CISD3 CIT CITED2 CITED4 CKAP2
CKAP5 CKS1B CKS2 CLASP1 CLASRP CLC CLCC1 CLCF1 CLCN2 CLCN3 CLCN6 CLCN7 CLDN12 CLDN16 CLDND1 CLDND2 CLEC11A CLEC16A CLEC17A CLEC2D CLIC3 CLIC4 CLINT1 CLK1 CLK2
CLK4 CLMB CLN5 CLN6 CLN8 CLOCK CLPX CLSPN CLSTN1 CLSTN3 CLTC CLTCL1 CLU CLUH CLUHP3 CMAHP CMC2 CMTM2 CMTR2 CNDP2 CNEP1R1 CNIH1 CNIH2 CNIH3 CNIH4
CNN3 CNNM2 CNNM3 CNOT1 CNOT10 CNOT11 CNOT3 CNOT6 CNOT6L CNOT7 CNOT8 CNOT9 CNP CNPPD1 CNPY2 CNPY3 CNPY4 CNR1 CNRIP1 CNST CNTN1 CNTNAP1 CNTRL CNTROB COA1
COA5 COA6 COBLL1 COG1 COG3 COG4 COG5 COG8 COIL COL11A1 COL13A1 COL18A1 COL19A1 COL1A1 COL27A1 COL3A1 COL4A5 COL4A6 COL5A1 COL5A3 COL6A4P1 COL7A1 COL9A3 COLEC12 COMMD1
COMMD10 COMMD2 COMMD3 COMMD3-BMI1 COMMD4 COMMD5 COMMD9 COMTD1 COP1 COPA COPB2 COPE COPG2 COPRS COPS2 COPS3 COPS4 COPS6 COPS7A COPS7B COPS8 COPS9 COPZ1 COQ10B COQ2
COQ4 COQ5 COQ6 COQ7 COQ8A COQ8B CORO1A CORO1B CORO1C CORO7 CORO7-PAM16 COTL1 COX10 COX11 COX14 COX17 COX18 COX19 COX20 COX4I1 COX5A COX6B1 COX7A2 COX7A2L COX8A
COXFA4 COXFA4L2 CPA4 CPB1 CPD CPEB2 CPEB4 CPNE2 CPNE6 CPNE8 CPPED1 CPS1 CPSF1 CPSF2 CPSF3 CPSF4 CPSF6 CPSF7 CPT1C CPT2 CPZ CR1 CRABP2 CRACR2B CRADD
CRAT CRBN CRCP CREB1 CREB3 CREB3L2 CREB3L3 CREB3L4 CREBL2 CREBRF CREG1 CREG2 CRELD1 CRELD2 CREM CRIM1 CRIP2 CRIPT CRK CRKL CRLF2 CRLF3 CRLS1 CRMP1 CRNDE
CROT CRSP8P CRTC2 CRY2 CRYBB2P1 CRYGC CRYM CRYZ CRYZL1 CS CSAD CSE1L CSF2 CSF2RA CSGALNACT2 CSKMT CSNK1A1 CSNK1D CSNK1G1 CSRNP1 CSRNP2 CSRNP3 CSRP1 CSRP2 CSRP3
CST3 CSTF1 CT45A1 CT45A2 CT45A3 CT45A5 CT45A6 CTAGE4 CTAGE9 CTBP1 CTBP1-DT CTBP2 CTCF CTDNEP1 CTDSP1 CTDSP2 CTDSPL CTF1 CTHRC1 CTIF CTNNA1 CTNNAL1 CTNNB1 CTNNBIP1 CTNNBL1
CTNS CTPS1 CTR9 CTSA CTSC CTSL CTSLP2 CTSW CTSZ CTTN CTTNBP2NL CTU1 CTU2 CUEDC1 CUEDC2 CUL1 CUL2 CUL3 CUL4A CUL7 CUTA CUX1 CWC25 CWC27 CXCL8
CXCR4 CXorf38 CXXC1 CXXC5 CYB561A3 CYB561D1 CYB561D2 CYB5A CYB5B CYB5D1 CYB5D2 CYB5R2 CYB5R3 CYB5R5 CYBA CYC1 CYCS CYFIP2 CYLD CYP1B1 CYP20A1 CYP24A1 CYP27B1 CYP2R1 CYP2U1
CYP39A1 CYP3A5 CYP4F11 CYP4F12 CYP4F24P CYP4F8 CYP4V2 CYP51A1 CYREN CYRIA CYRIB CYSRT1 CYSTM1 CYTH2 CYTOR CZIB DAB2 DACH2 DACT1 DACT3 DAD1 DAG1 DALRD3 DANCR DAP3
DAPK3 DAPP1 DARS1 DARS2 DAW1 DAZAP1 DAZAP2 DBF4 DBF4B DBH DBIL5P DBN1 DBNL DBP DCAF1 DCAF10 DCAF11 DCAF13 DCAF15 DCAF16 DCAF4 DCAF5 DCAF6 DCAF7 DCAKD
DCBLD2 DCHS1 DCK DCLK2 DCLRE1A DCLRE1B DCN DCP1A DCP2 DCPH1 DCTN3 DCTN4 DCTN5 DCTN6 DCUN1D2 DCUN1D3 DCUN1D4 DCUN1D5 DCXR DDA1 DDAH1 DDAH2 DDB1 DDB2 DDHD1
DDI2 DDIT3 DDIT4 DDN DDO DDOST DDR2 DDRGK1 DDTL DDX1 DDX11 DDX11L10 DDX11L2 DDX12P DDX19B DDX27 DDX31 DDX39A DDX39B DDX3X DDX41 DDX42 DDX46 DDX49 DDX5
DDX50 DDX51 DDX54 DDX55 DDX56 DDX59 DDX6 DDX60L DEAF1 DECR2 DEDD DEF8 DELE1 DEMA1 DENND1B DENND1C DENND2C DENND2D DENND3 DENND4A DENND4B DENND5B DENR DEPDC1B DEPDC4
DEPDC7 DEPP1 DERA DERL1 DERL2 DESI1 DEXI DGAT1 DGCR2 DGCR8 DGKB DGKE DGKG DGKH DGKZ DHCR7 DHDDS DHFR DHFR2 DHODH DHPS DHRS11 DHRS12 DHRS13 DHRS3
DHRS4L1 DHRS7B DHRS7C DHTKD1 DHX29 DHX30 DHX33 DHX36 DHX38 DHX57 DHX8 DIABLO DIAPH1 DIAPH3 DICER1 DICER1-AS1 DIMT1 DIO3OS DIP2A DIPK1A DIPK2A DIRC1 DIS3 DIS3L DISP1
DKFZP434J0226 DKK1 DKK2 DKK3 DLC1 DLEU1 DLEU2 DLG1 DLG2 DLG4 DLGAP5 DLK2 DLL3 DLL4 DLST DMAC2 DMAC2L DMAP1 DMPK DMTF1 DMWD DMXL1 DMXL2 DNA2 DNAAF11
DNAAF2 DNAAF5 DNAAF8 DNAAF9 DNAH8 DNAI1 DNAI3 DNAI7 DNAJA1 DNAJA2 DNAJA3 DNAJA4 DNAJB1 DNAJB11 DNAJB12 DNAJB14 DNAJB2 DNAJB4 DNAJB5 DNAJB8 DNAJC1 DNAJC11 DNAJC13 DNAJC14 DNAJC16
DNAJC17 DNAJC2 DNAJC21 DNAJC25 DNAJC25-GNG10 DNAJC27 DNAJC27-AS1 DNAJC28 DNAJC3 DNAJC30 DNAJC4 DNAJC5 DNAJC7 DNAJC9 DNAJC9-AS1 DNAL4 DNASE1L2 DNASE1L3 DNASE2 DNLZ DNM1P41 DNM1P46 DNM2 DNM3OS DNMBP-AS1
DNMT1 DNPEP DNTTIP2 DOC2GP DOCK4 DOCK5 DOCK7 DOCK9 DOHH DOLK DOLPP1 DONSON DOP1A DORIP1 DPAGT1 DPCD DPF2 DPF3 DPH1 DPH3P1 DPH5 DPH6 DPH7 DPM2 DPM3
DPP3 DPP4 DPP7 DPP8 DPP9 DPY19L2P2 DPY19L2P3 DPY19L3 DPY19L4 DPY30 DPYD DR1 DRAM1 DRAM2 DRAP1 DRAXIN DRC10 DRC12 DRC2 DRC3 DRC4 DRC8 DRC9 DRG2 DROSHA
DSCC1 DST DSTN DSTYK DTD1 DTWD1 DTX2 DTX3L DTX4 DTYMK DUS1L DUS4L DUSP1 DUSP10 DUSP12 DUSP14 DUSP15 DUSP16 DUSP2 DUSP22 DUSP23 DUSP26 DUSP28 DUSP3 DUSP4
DUSP5 DUSP5P1 DUSP6 DUSP7 DUSP8 DUX4 DUX4L2 DUX4L3 DUX4L4 DUX4L5 DUX4L6 DUX4L7 DUX4L8 DVL2 DXO DYNC1H1 DYNC1LI1 DYNC2I1 DYNC2I2 DYNLL1 DYNLRB1 DYNLT1 DYNLT2 DYNLT2B DYNLT4
DYRK1A DYRK1B DYRK3 DZIP1L DZIP3 E2F3 E2F4 E2F6 E2F8 E4F1 EAF2 EAPP EARS2 EBAG9 EBNA1BP2 EBP ECD ECE2 ECH1 ECI1 ECSCR EDA EDA2R EDC4 EDEM1
EDEM3 EDF1 EDN1 EDRF1 EEA1 EED EEF1A1 EEF1AKMT1 EEF1AKMT3 EEF1B2 EEF1D EEF1G EEF2 EEF2K EEF2KMT EEFSEC EFCAB11 EFCAB13 EFCAB14 EFEMP2 EFHD2 EFL1 EFNA1 EFNA5 EFNB2
EFNB3 EFR3A EFR3B EGLN2 EGLN3 EGOT EGR1 EGR3 EHBP1 EHBP1L1 EHD1 EHD3 EHD4 EHMT1 EI24 EID3 EIF1 EIF1AD EIF1AY EIF1B EIF2A EIF2AK1 EIF2AK3 EIF2AK4 EIF2B1
EIF2B2 EIF2B3 EIF2B4 EIF2D EIF2S1 EIF2S3 EIF3A EIF3C EIF3CL EIF3D EIF3G EIF3K EIF4A1 EIF4A2 EIF4A3 EIF4B EIF4E EIF4E1B EIF4E2 EIF4EBP1 EIF4EBP3 EIF4ENIF1 EIF4G2 EIF4H EIF5
EIF5A EIF5B EIF6 EIPR1 ELAC1 ELAC2 ELANE ELAVL1 ELAVL2 ELAVL3 ELF3 ELF4 ELF5 ELK1 ELK3 ELK4 ELL ELL2 ELMO2 ELMO3 ELMOD1 ELMOD2 ELMOD3 ELOA ELOC
ELOF1 ELOVL1 ELOVL4 ELOVL6 ELP1 ELP2 ELP3 ELP4 ELP5 ELP6 EMC3 EMC6 EMC7 EMC8 EMC9 EMD EME1 EME2 EMG1 EMILIN1 EML3 EML6 EMP1 EMP3 EMSY
EN2 ENC1 ENDOG ENDOV ENGASE ENKD1 ENKUR ENO1 ENO1-AS1 ENO3 ENOPH1 ENOSF1 ENOX2 ENPP4 ENPP5 ENSA ENTPD3-AS1 ENTPD4 ENTPD6 ENTPD7 ENTR1 ENTREP3 EOLA1 EOLA2 EP400
EP400P1 EPAS1 EPB41 EPB41L2 EPB41L4A-AS1 EPB41L5 EPC1 EPC2 EPCIP-AS1 EPG5 EPGN EPHA2 EPHA4 EPHA7 EPHB1 EPHB3 EPHX3 EPM2AIP1 EPN1 EPS15 EPS8 EPS8L2 ERAL1 ERAP1 ERBB3
ERBIN ERC1 ERC2 ERC2-IT1 ERCC1 ERCC2 ERCC4 ERCC5 ERCC6 ERCC6L2 ERCC6L2-AS1 ERF ERG28 ERGIC1 ERH ERI2 ERI3 ERICH1 ERLIN1 ERLIN2 ERLN ERMARD ERMP1 ERN1 ERP29
ERRFI1 ERV3-1 ERVK13-1 ESCO1 ESF1 ESPL1 ESR2 ESRP1 ESRP2 ESRRA ESS2 ESYT1 ETF1 ETFB ETFDH ETFRF1 ETS2 ETV1 ETV2 ETV4 ETV5 ETV6 EVI2A EVI5L EVL
EWSAT1 EWSR1 EXD1 EXD2 EXD3 EXOC1 EXOC3L1 EXOC5 EXOC6 EXOC8 EXOG EXOSC3 EXOSC4 EXOSC5 EXOSC6 EXOSC8 EXPH5 EXT1 EXTL2 EYA1 EZH2 EZR F10 F11R F2R
F2RL3 F8A1 F8A2 F8A3 FAABTP FAAP100 FAAP24 FABP5 FABP5P3 FADD FADS1 FADS2 FAF1 FAF2 FAH FAHD1 FAHD2A FAHD2B FAM110B FAM111A FAM111B FAM117A FAM120A FAM120AOS FAM120B
FAM120C FAM131A FAM131C FAM133A FAM133B FAM135A FAM138A FAM138B FAM138C FAM138F FAM13B FAM149B1 FAM153A FAM156A FAM161A FAM161B FAM162A FAM167A FAM167B FAM168B FAM171B FAM174C FAM177A1 FAM182B FAM184A
FAM186A FAM199X FAM201A FAM204A FAM20B FAM216A FAM219A FAM219B FAM220A FAM222A FAM227B FAM229B FAM234A FAM241A FAM27B FAM27C FAM3C FAM41C FAM43A FAM50A FAM53A FAM53C FAM66A FAM66C FAM66D
FAM66E FAM76A FAM76B FAM86B1 FAM86B2 FAM86C1P FAM86C2P FAM86DP FAM86EP FAM86FP FAM86HP FAM8A1 FAM90A1 FAM90A10 FAM90A25P FAM90A7 FAM9C FAN1 FANCA FANCC FANCD2 FANCF FANCG FANCI FANCM
FAP FAR1 FARP2 FARS2 FARSB FAS FAS-AS1 FASN FASTK FASTKD1 FASTKD3 FASTKD5 FAT1 FAT4 FBF1 FBH1 FBLN5 FBN1 FBN2 FBRS FBXL12 FBXL14 FBXL15 FBXL16 FBXL17
FBXL18 FBXL19 FBXL19-AS1 FBXL20 FBXL6 FBXL7 FBXL8 FBXO10 FBXO11 FBXO16 FBXO17 FBXO22 FBXO24 FBXO25 FBXO27 FBXO30 FBXO31 FBXO34 FBXO36 FBXO38 FBXO42 FBXO48 FBXO5 FBXO8 FBXW2
FBXW4 FBXW5 FBXW7 FBXW9 FCGR2A FCHO1 FCHO2 FCRLB FDFT1 FDPS FDX2 FEM1B FEM1C FER FER1L6-AS1 FERMT2 FERMT3 FERRY3 FEZ2 FFAR1 FGD3 FGD6 FGF11 FGF5 FGF7P3
FGF7P6 FGF8 FGF9 FGFBP1 FGFR1 FGFR1OP2 FGFRL1 FGGY FGL1 FGR FH FHAD1 FHIT FHL2 FIBP FICD FIGN FIMP1 FIS1 FIZ1 FJX1 FKBP10 FKBP14 FKBP1A FKBP1A-SDCBP2
FKBP2 FKBP3 FKBP6 FKBP7 FKBP8 FKBP9 FKBPL FKTN FLAD1 FLCN FLII FLJ13224 FLJ21408 FLJ33534 FLJ36000 FLJ36777 FLJ37035 FLJ43681 FLJ45079 FLNC FLOT2 FLRT1 FLRT2 FLVCR1 FLVCR1-DT
FLYWCH1 FLYWCH2 FMC1 FMN1 FMNL3 FMO3 FMO4 FN1 FNBP4 FNDC3A FNDC3B FNTA FOCAD FOS FOSB FOSL1 FOSL2 FOXA2 FOXC1 FOXD1 FOXD2 FOXD4 FOXD4L1 FOXD4L3 FOXD4L4
FOXD4L5 FOXD4L6 FOXH1 FOXI1 FOXJ1 FOXJ3 FOXK2 FOXN2 FOXN3 FOXO1 FOXO3 FOXP1 FOXP4 FOXRED1 FOXRED2 FPGS FRA10AC1 FREM2 FREY1 FRG1 FRG1BP FRMD5 FRMD6 FRMD6-AS1 FRYL
FSBP FSCN1 FSD1L FSD2 FSIP1 FST FSTL3 FSTL4 FSTL5 FTH1 FTL FTO FUBP1 FUBP3 FUS FUT2BP FUT3 FUT8 FUZ FXR1 FXR2 FXYD2 FYCO1 FYN FYRD1
FZD1 FZD2 FZD3 FZD4 FZD6 FZD8 G0S2 G3BP1 G3BP2 G6PC3 G6PD GAA GAB1 GAB2 GABARAP GABARAPL1 GABARAPL2 GABPB1 GABPB1-IT1 GABPB2 GAD1 GADD45A GADD45B GADD45G GAK
GAL3ST2 GAL3ST4 GALC GALE GALK2 GALM GALNS GALNT13 GALNT14 GALNT15 GALNT18 GALNT2 GALNT4 GALT GAN GANAB GAPDH GAREM1 GARIN3 GARIN5B GARRE1 GART GAS1 GAS2L1 GAS2L3
GAS5 GATA3 GATAD1 GATAD2A GATAD2B GATB GATD1 GATD3 GBA1 GBA1LP GBE1 GBF1 GBP1 GBP2 GBP3 GBP4 GCAT GCHFR GCLM GCN1 GCSAM GDAP1 GDAP2 GDF5 GDF9
GDI1 GDI2 GDPD4 GDPGP1 GEMIN4 GEMIN7 GEMIN8 GEMIN8P4 GEN1 GET3 GET4 GFAP GFER GFM1 GFM2 GFPT1 GFPT2 GFRA3 GFUS GGA1 GGA2 GGA3 GGCT GGCX GGN
GGNBP2 GGPS1 GGT1 GGT3P GGT5 GGT7 GGTLC2 GHITM GHRL GID4 GIMAP8 GIN1 GINM1 GINS1 GINS2 GINS3 GIPC1 GIPR GIT1 GJA1 GK GK5 GLB1L GLCCI1 GLCE
GLE1 GLG1 GLI1 GLI3 GLI4 GLIPR1 GLIPR1L1 GLIPR1L2 GLIS3 GLOD4 GLRA3 GLRX2 GLRX3 GLRX5 GLS GLS2 GLTPD2 GLUD1 GLUL GMCL1 GMEB1 GMEB2 GMFB GMFG GMIP
GMNC GMPPA GMPPB GMPS GNA11 GNA12 GNA13 GNAI1 GNAI2 GNAS-AS1 GNAZ GNB1 GNB2 GNG10 GNG13 GNG2 GNG5 GNG7 GNL3L GNPNAT1 GNPTG GNRH1 GOLGA1 GOLGA2 GOLGA3
GOLGA6L1 GOLGA6L10 GOLGA6L5P GOLGA6L6 GOLGA6L9 GOLGA7 GOLGB1 GOLIM4 GOLM2 GOLPH3 GOLPH3L GOLT1B GON7 GOPC GORAB GORASP2 GOT1 GOT2 GPAA1 GPALPP1 GPAM GPAT3 GPATCH1 GPATCH2 GPATCH2L
GPBAR1 GPBP1 GPBP1L1 GPC1 GPC2 GPC6 GPCPD1 GPD2 GPHN GPHRA GPHRB GPI GPN1 GPN2 GPN3 GPR107 GPR108 GPR132 GPR137 GPR137B GPR137C GPR148 GPR15 GPR150 GPR153
GPR158 GPR15LG GPR176 GPR180 GPR183 GPR39 GPR45 GPR52 GPR55 GPR62 GPR85 GPR87 GPRC5A GPRC5C GPS2 GPSM2 GPT GPX1 GPX4 GRAMD1A GRAMD1C GRAMD2A GRAMD2B GRAMD4 GRAP
GRAP2 GRAPL GRB2 GRB7 GREM2 GREP1 GRHPR GRIN2D GRINA GRIPAP1 GRK2 GRK3 GRK4 GRK5 GRK6 GRN GRPEL1 GRSF1 GRWD1 GSDMB GSDMD GSDME GSE1 GSK3A GSK3B
GSN GSPT1 GSS GSTA4 GSTCD GSTM1 GSTO2 GSTP1 GSTT1 GSTZ1 GTF2A1 GTF2A2 GTF2B GTF2E1 GTF2H2 GTF2H2B GTF2H2C GTF2H2C_2 GTF2H3 GTF2I GTF2IP1 GTF2IRD2 GTF2IRD2B GTF3A GTF3C2
GTF3C3 GTF3C4 GTF3C5 GTPBP1 GTPBP2 GTPBP3 GTPBP4 GTPBP8 GUCA1B GUCA1C GUCD1 GUCY1A1 GUCY1B1 GUK1 GULP1 GUSB GUSBP1 GUSBP15 GUSBP2 GUSBP3 GUSBP4 GUSBP5 GUSBP9 GXYLT1 GYG2
GYPC GYS1 H1-10 H1-10-AS1 H1-2 H1-3 H1-4 H1-5 H2AB1 H2AB2 H2AB3 H2AC11 H2AC12 H2AC13 H2AC14 H2AC15 H2AC16 H2AC17 H2AC18 H2AC19 H2AC20 H2AC21 H2AC25 H2AC4 H2AC6
H2AC7 H2AC8 H2AJ H2AX H2AZ1 H2AZ2 H2BC10 H2BC11 H2BC12 H2BC13 H2BC14 H2BC15 H2BC17 H2BC18 H2BC20P H2BC21 H2BC26 H2BC3 H2BC4 H2BC5 H2BC6 H2BC7 H2BC8 H2BC9 H2BP1
H3-3A H3-3B H3C1 H3C10 H3C11 H3C12 H3C13 H3C14 H3C15 H3C2 H3C3 H3C4 H3C6 H3C7 H3C8 H3P6 H4C1 H4C11 H4C12 H4C13 H4C14 H4C15 H4C16 H4C2 H4C3
H4C4 H4C5 H4C6 H4C8 H4C9 H6PD HABP4 HACD2 HACD4 HACL1 HACL2 HADH HADHA HADHB HAGH HAGHL HAMP HAND2 HAND2-AS1 HAP1 HAPLN3 HAPSTR1 HAR1A HAR1B HASPIN
HAUS3 HAUS4 HAUS7 HAUS8 HAVCR2 HAX1 HBEGF HBP1 HBQ1 HCAR3 HCCS HCFC1 HCFC1R1 HCFC2 HCG11 HCG18 HCG25 HCK HCN2 HCST HDAC10 HDAC11 HDAC3 HDAC4 HDAC7
HDAC8 HDDC3 HDGF HDGFL2 HDHD2 HDHD5-AS1 HDIP1 HDLBP HEATR1 HEATR3 HEATR4 HEATR5A HEBP2 HECTD1 HECTD2 HECTD3 HECTD4 HEG1 HELZ HEMK1 HEMK2 HERC1 HERC2 HERC2P2 HERC2P3
HERC2P7 HERC2P9 HERC3 HERC5 HERPUD1 HES1 HES4 HES6 HES7 HEXA HEXA-AS1 HEXIM1 HEXIM2 HEY1 HEY2 HGH1 HGS HHIPL2 HIBADH HIBCH HIC1 HIC2 HIF1A HIF3A HIGD2A
HILPDA HINFP HINT2 HINT3 HIP1 HIPK1 HIPK3 HIRA HIRIP3 HIVEP1 HIVEP2 HIVEP3 HJURP HK2 HLA-DRB5 HLA-E HLA-H HLF HLTF HMBOX1 HMBS HMCES HMG20A HMG20B HMGA1
HMGA2 HMGB1 HMGB2 HMGCL HMGCR HMGCS1 HMGN1 HMGN2 HMGN3 HMGN4 HMOX1 HMOX2 HNF1B HNMT HNRNPA0 HNRNPA1 HNRNPA1P10 HNRNPA2B1 HNRNPA3 HNRNPAB HNRNPC HNRNPD HNRNPDL HNRNPF HNRNPH1

Gene list: PBX3
pre-B-cell leukemia homeobox 3.  (NCBI Entrez Gene Database, 5090)
Link: http://www.ncbi.nlm.nih.gov/gene/5090
